# endoplasmic reticulum-endosome membrane contact site

Organism: Gallus gallus
Source: Gene Ontology annotations
Aspect: cellular component
Evidence codes: IBA biological aspect of ancestor; IEA electronic annotation

A contact site between the endoplasmic reticulum membrane and the endosome membrane.

Genes annotated directly (3):
- MOSPD2 (motile sperm domain containing 2): is active in, IBA | located in, IEA
- STARD3 (StAR related lipid transfer domain containing 3): is active in, IBA | located in, IEA
- TMCC1 (transmembrane and coiled-coil domain family 1): located in, IEA

Genes annotated directly: is active in, IEA (4):
OSBPL10, OSBPL9, PDZD8, ZFYVE27

Identifier: GO:0140284
Synonyms: ER-endosome membrane contact site
Parent terms: is a endoplasmic reticulum-endolysosomal membrane contact site
